Organism: Candidozyma auris
Source: Gene Ontology annotations
Aspect: cellular component
Evidence codes: IEA electronic annotation

Genes annotated directly (2):
- B9J08_001566: located in, IEA
- B9J08_004612: located in, IEA

GO term: cytoplasmic stress granule
A dense aggregation in the cytosol composed of proteins and RNAs that appear when the cell is under stress.
Identifier: GO:0010494
Synonyms: cytoplasmic mRNP granule; stress granule
Parent terms: is a cytoplasmic ribonucleoprotein granule
